Intersex Conditions
Homo sapiens, Enrichr library DisGeNET

Set type: genes associated with a disease
Resource: https://www.disgenet.org

Genes (9):
- AKR1C2 (aldo-keto reductase family 1 member C2)
- CST9L (cystatin 9 like)
- HSD17B3 (hydroxysteroid 17-beta dehydrogenase 3)
- AKR1C1 (aldo-keto reductase family 1 member C1)
- LHCGR (luteinizing hormone/choriogonadotropin receptor)
- CST9 (cystatin 9)
- AKR1C3 (aldo-keto reductase family 1 member C3)
- AMH (anti-Mullerian hormone)
- SRY (sex determining region Y)
